# regulation of cytosolic calcium ion concentration

Organism: Drosophila melanogaster
Source: Gene Ontology annotations
Aspect: biological process
Evidence codes: IBA biological aspect of ancestor; IMP mutant phenotype

Any process involved in the maintenance of an internal steady state of calcium ions within the cytosol of a cell or between the cytosol and its surroundings.

Genes annotated directly (1):
- sesB (stress-sensitive B): involved in, IMP PMID:20009008

Genes annotated directly: involved in, IBA (6):
CG11367 Asph trp trpl Trpgamma PMCA

Further genes annotated to more specific terms (3):
- DAT (Dopamine transporter)
- Dop1R1 (Dopamine 1-like receptor 1)
- Dop1R2 (Dopamine 1-like receptor 2)

Identifier: GO:0051480
Synonyms: calcium ion homeostasis in cytosol; cytosolic calcium ion concentration regulation; regulation of calcium ion concentration in cytosol
Parent terms: is a intracellular calcium ion homeostasis
Child terms with annotated genes: regulation of presynaptic cytosolic calcium ion concentration (3)
